Organism: Homo sapiens
Source: HumanCyc, ConsensusPathDB

Genes (7):
- ARSB (arylsulfatase B)
- HYAL1 (hyaluronidase 1)
- HYAL4 (hyaluronidase 4)
- HEXA (hexosaminidase subunit alpha)
- SPAM1 (sperm adhesion molecule 1)
- GALNS (galactosamine (N-acetyl)-6-sulfatase)
- HEXB (hexosaminidase subunit beta)

Pathway: chondroitin sulfate degradation (metazoa)
